Organism: Homo sapiens
Source: ENCORI (starBase), predicted sites supported by Argonaute CLIP-seq

Targets (1098):
ABCA1, ABCD3, ABHD10, AC021087.5, AC027644.4, AC073508.2, AC087721.2, AC118553.2, ACBD5, ACTR1A, ACTR2, ACVR2B, ADGRE5, ADGRF5, ADNP, ADPGK, AEBP2, AEN, AFG2B, AGO2, AHSG, AKAP12, AKIRIN1, AKR1C2, AKT1S1,
AKT3, AL096711.2, AL365205.1, AL445524.2, ALCAM, ALDH9A1, ALPP, AMER1, ANKFY1, ANKMY2, ANKRD12, ANKRD33B, ANKRD46, ANKRD49, ANP32E, ANXA1, AP1AR, AP3M1, APH1A, APH1B, APOB, AQP4, AREL1, ARF6, ARHGAP24,
ARHGAP29, ARHGAP32, ARHGAP5, ARHGEF26, ARHGEF3, ARHGEF39, ARID3B, ARL1, ARL4D, ARL5A, ARL6IP1, ARL8B, ARMCX1, ARMCX2, ARMCX5, ARNT, ARNT2, ARPP19, ARRDC3, ASAP1, ASB6, ASF1A, ASPH, ATAD2B, ATL2,
ATMIN, ATP10D, ATP11A, ATP11B, ATP11C, ATP2B1, ATP2B4, ATP6V1A, ATPAF1, ATXN10, ATXN7L3B, AZIN1, B3GALNT1, B4GALT5, B4GAT1, BAHD1, BAMBI, BCAM, BCL10, BCL11A, BCL2, BCL7A, BCLAF1, BHMT2, BICRAL,
BIRC5, BMPR2, BNIP2, BRD1, BRD10, BRD4, BRI3, BRMS1L, BRPF3, BTBD3, BTG2, BTN3A3, C11orf87, C1orf216, C21orf91, C8orf33, CAB39, CALD1, CALU, CAMSAP2, CAPN2, CAPRIN1, CAVIN2, CBFB, CBL,
CBX4, CCDC47, CCDC9B, CCL20, CCL22, CCND2, CCNG1, CCNT2, CCR7, CCSAP, CD164, CD2AP, CD46, CD59, CD69, CDC25A, CDC42BPA, CDCA8, CDK2AP1, CDK6, CENPN, CEP97, CERK, CERS2, CFAP97,
CFL2, CHD1L, CHD7, CHIC1, CHMP4C, CHTOP, CKAP2, CLASP2, CLCN5, CLDN1, CLDND1, CLIP1, CLN8, CLNS1A, CMTM6, CNN3, CNOT6, CNOT6L, CNOT8, CNOT9, CNTFR, COL12A1, COL4A1, COL4A5, COMMD8,
COX20, COX6A1, CPEB3, CREB1, CREB3L2, CREB5, CREBRF, CRIM1, CRKL, CROT, CRY2, CSRNP3, CSTB, CTCF, CTDSP2, CTNNA1, CTSB, CUX1, CXCL10, CXCL5, CYBRD1, DAG1, DCAF11, DCAF4L2, DCAF7,
DCLK1, DCTN1, DCTN4, DCUN1D4, DDAH1, DDI2, DDX1, DDX17, DDX3X, DDX60L, DELE1, DENND2B, DENND4C, DESI2, DGKB, DGKD, DGKH, DHCR24, DICER1, DIP2B, DIPK2A, DIRAS2, DKK3, DLG3, DLX2,
DNAJA1, DNAJA2, DNAJB6, DNAJC16, DNASE1L1, DNM2, DSTN, DUSP16, DUSP5, DUT, DYNLT3, DZIP1, E2F2, E2F3, ECI2, EEF1A1, EFR3A, EGLN1, EGR3, EHD1, EIF1AX, EIF4EBP2, EIF5, EIF5A, ELF2,
ELMOD1, ELOVL7, ENAH, ENPP4, EPAS1, EPB41L4A, EPB41L5, EPDR1, EPHA4, EPM2AIP1, EPS15, ERGIC1, ERI1, ERLIN1, ERP44, ESM1, ESR1, ESYT2, ETNK1, ETS1, ETV1, EVI5, EXOC4, EXOC5, EXPH5,
EXTL3, F2R, FAM107B, FAM114A2, FAM20B, FAM217B, FAM234B, FAM3C, FAM76B, FAM89A, FAM8A1, FBLN1, FBN1, FBXO11, FBXO28, FBXO46, FCHO2, FDX1, FERMT2, FGD4, FGF1, FGFRL1, FHIP2A, FKBP5, FLNB,
FLOT2, FMC1-LUC7L2, FMNL3, FOXK2, FOXN2, FOXN3, FOXO3, FRS2, FRY, FSTL1, FUBP1, FUBP3, FXR1, G3BP1, G3BP2, GABPB1, GALNT2, GALNT7, GARRE1, GASK1B, GATAD2B, GBP1, GBP3, GCNT2, GFM1,
GID4, GIMAP1-GIMAP5, GIMAP5, GINS1, GIT2, GLCCI1, GLCE, GLYR1, GMFB, GNB3, GNB4, GNG12, GNG2, GNPDA1, GNS, GOLGA3, GOLGA4, GOLGB1, GPATCH2, GPATCH2L, GPD2, GPRASP2, GRB10, GRHL1, GRIA4,
GRK3, GRPEL2, GSE1, GTF3C4, GTPBP1, GXYLT1, GXYLT2, HAX1, HBP1, HDLBP, HECTD1, HECW2, HERPUD2, HGSNAT, HIC2, HIF1AN, HIPK1, HIPK3, HMGB2, HMGCR, HNRNPA2B1, HNRNPF, HNRNPH1, HNRNPK, HNRNPU,
HOMER1, HOXD1, HS3ST3B1, HSD17B12, HSD17B4, HSDL1, HSPA13, HSPA8, HSPH1, HTATIP2, HYCC2, ICMT, ID4, IDH1, IGF1R, IGF2BP1, IGF2BP3, IKBKG, IKZF2, IL10, IL1RAP, IL6R, ILF2, IMP3, INA,
INPP4A, INTS14, IQGAP1, IREB2, ITGA1, ITGB3, ITPRID2, ITPRIPL2, ITSN2, JADE1, JMJD1C, JPT2, KANK1, KANSL3, KAT6A, KAT6B, KBTBD6, KCTD20, KDM4B, KDM5A, KIAA0319L, KIAA0408, KIAA0825, KIF3B, KLF3,
KLF5, KLF6, KLHL15, KLHL31, KLHL42, KMT2A, KMT2D, KMT5A, KPNA4, KPNA6, KRIT1, KRT80, LAMA5, LANCL1, LARP1, LARP4, LATS1, LBR, LCLAT1, LCOR, LEMD3, LEPR, LETM1, LGALSL, LHFPL2,
LIFR, LIMA1, LIN28B, LMBR1, LMNB1, LPGAT1, LPIN1, LPIN2, LPP, LRP12, LRP6, LRRC8B, LRRTM2, LRSAM1, LSM3, LSM4, LTBP1, LTBP2, LTN1, LTV1, LUC7L2, LUZP1, LZTFL1, MAD2L1BP, MAN1A1,
MAP1B, MAP2K3, MAP3K1, MAP3K8, MAP4K3, MAP9, MAPK1, MAPK10, MAPK14, MAPK1IP1L, MAPRE1, MARCHF6, MARCKSL1, MARS2, MAST4, MATCAP2, MBLAC2, MBNL1, MBTPS2, MEAK7, MED13, MED28, MED4, MEF2C, MERTK,
METTL16, MGAT4A, MIA3, MIB1, MICOS10, MID1IP1, MIER1, MIER3, MINDY2, MINDY3, MINPP1, MKLN1, MKNK2, MKRN1, MKX, MLPH, MMP16, MOB3B, MOB4, MORC3, MORF4L2, MOSMO, MOXD1, MPHOSPH10, MPPED1,
MPRIP, MRFAP1, MRPL49, MRPS10, MRPS11, MRPS22, MSH2, MSL1, MSL3, MSMO1, MTAP, MTHFD2, MTMR2, MTPAP, MTPN, MXD1, MYH9, MYO10, MYO6, MYT1L, NAA30, NAA40, NAA50, NABP1, NALCN,
NALF2, NAMPT, NAP1L3, NAP1L5, NCAPD3, NCOA2, NCOA3, NCOA4, NDFIP2, NDN, NDRG3, NECTIN1, NEDD4, NEK7, NEMP1, NETO2, NFAT5, NFE2L1, NFIA, NFIB, NFKB1, NIPSNAP2, NKIRAS1, NPPA, NPTN,
NRCAM, NRIP1, NSD3, NSUN2, NT5DC3, NT5E, NUAK2, NUDT21, NUP42, NUSAP1, OGA, OGT, OLR1, ONECUT2, OSTC, OTUD3, OTUD4, P3H2, P4HA1, PAFAH1B1, PAIP2, PALM2AKAP2, PALS1, PAN3, PANK3,
PAPSS1, PAQR3, PBRM1, PCBP1, PCBP2, PCDHA1, PCDHA10, PCDHA11, PCDHA12, PCDHA13, PCDHA2, PCDHA3, PCDHA4, PCDHA5, PCDHA6, PCDHA7, PCDHA8, PCDHA9, PCDHAC1, PCDHAC2, PCGF3, PCGF5, PCMT1, PCMTD1, PCNA,
PCSK6, PDCD4, PDCD6, PDE4A, PDE7A, PDGFA, PDLIM5, PDPN, PDXK, PDZD8, PELI1, PER2, PEX19, PFKFB2, PGAP4, PGM2L1, PGRMC1, PGRMC2, PHACTR2, PHAX, PHC3, PHF13, PHF20, PHF20L1, PHF6,
PHLDA1, PI15, PIK3C2A, PIK3R1, PIK3R3, PIK3R4, PIKFYVE, PIP4P2, PITHD1, PJA2, PKN2, PKNOX1, PLAG1, PLCB1, PLEKHA1, PLEKHA3, PLEKHB2, PLEKHH1, PLN, PLSCR1, PM20D2, PMEPA1, PNMA2, PNPLA8, PNRC2,
POLE3, PPIF, PPIG, PPM1L, PPP1CB, PPP1CC, PPP1R3A, PPP1R3D, PPP3CA, PRDX3, PRKAA1, PRKAA2, PRKAB2, PRKAG2, PRRC1, PRRG1, PRRX1, PRXL2A, PSAT1, PSMB5, PSRC1, PTAR1, PTBP3, PTCH1, PTGES3,
PTGFRN, PTPN13, PTPN14, PTPN20, PTPN4, PTPN9, PTPRB, PTPRG, PTPRJ, PTPRU, PURA, PURB, PWWP2A, QKI, QRICH1, RAB11FIP5, RAB14, RAB22A, RAB23, RAB27B, RAB4A, RAB6A, RAB8A, RABGEF1, RAC1,
RAD21, RALGPS2, RAMAC, RAN, RAP2A, RAPGEF1, RASA1, RASA2, RASSF3, RASSF8, RBFOX1, RBFOX2, RBM12B, RBPJ, RBSN, RC3H1, RCBTB1, RCOR1, RDH11, RDX, RECK, RELCH, REPS2, RESF1, RFC3,
RFFL, RGS1, RGS4, RHOB, RIOK1, RIPK1, RIT1, RMND5A, RNASEL, RNF103, RNF11, RNF111, RNF138, RNF144A, RNF185, RNF38, RNFT1, RPA2, RPL15, RPL31, RPRD1A, RPS23, RPS6KA3, RPS6KB1, RRM2B,
RSAD2, RSBN1, RTF1, RTN4, RUNX1, RYBP, S100A10, SACM1L, SACS, SAMD8, SAMD9, SAR1A, SASH1, SATB1, SC5D, SCAF11, SCARB2, SCD, SCD5, SCML2, SCP2, SCRN1, SDE2, SEC23A, SEC24A,
SEC61A1, SECISBP2L, SELENOT, SEPTIN10, SEPTIN11, SEPTIN8, SERINC1, SERP1, SERPINB5, SERPINI1, SESN1, SESN3, SESTD1, SET, SETD1B, SETX, SEZ6L, SFT2D1, SGK3, SGO2, SH3D19, SH3GLB1, SHMT2, SIK1, SIRAL1,
SKA2, SKI, SKP2, SLBP, SLC10A7, SLC12A6, SLC17A5, SLC25A25, SLC25A44, SLC26A2, SLC2A13, SLC2A4RG, SLC31A1, SLC35A2, SLC35F6, SLC37A3, SLC38A2, SLC39A14, SLC40A1, SLC46A3, SLC6A1, SLC71A1, SLC7A1, SLC7A11, SLC7A6,
SLC9A6, SLMAP, SMAD7, SMARCAD1, SMARCC1, SMARCD1, SMARCE1, SMC1A, SMIM13, SNIP1, SNRPD3, SNTB1, SNTB2, SNTG1, SNX1, SOAT1, SOCS5, SOCS6, SOD2, SOS2, SOWAHC, SOX4, SOX5, SOX6, SOX7,
SOX9, SP1, SPART, SPATA2, SPIN1, SPRY2, SPRY4, SPTLC2, SQSTM1, SREK1IP1, SRPK2, SRPRA, SRRM4, SRSF1, SRSF2, SRSF3, SSBP2, SSTR1, SSU72, ST3GAL6, ST6GAL1, STAG2, STARD13, STAT3, STK3,
STK40, STRN, STX3, STX7, STXBP5, STYK1, SUSD6, SUZ12, SYPL1, TADA2A, TAF5, TAGAP, TANC1, TAOK1, TASOR2, TATDN2, TBC1D4, TBC1D5, TBK1, TBL1XR1, TBPL1, TBX3, TCAF1, TCEAL3, TCEAL5,
TCF3, TCF4, TCTA, TEAD1, TENT5A, TET1, TEX261, TFB2M, TGFBI, TGFBR2, TGFBR3, TGOLN2, THAP12, THAP5, THAP6, THBD, THBS1, THBS2, TIMCC, TIMP3, TJAP1, TMC7, TMCC1, TMED10, TMED5,
TMEM106B, TMEM170A, TMEM184C, TMEM245, TMEM260, TMEM33, TMPO, TMTC3, TMTC4, TNFAIP3, TNFRSF10B, TNFRSF11B, TNFRSF17, TNPO1, TNRC6A, TNRC6B, TNS1, TNS3, TOB1, TOMM6, TOP2A, TOR1AIP2, TP53BP2, TPP1, TPPP3,
TPRG1L, TRAM1, TRAPPC10, TRAPPC2, TRIM25, TRIM33, TRIP11, TRPM7, TRPS1, TSHZ1, TSPAN12, TSPAN13, TSPAN3, TSPAN31, TUG1, TXNIP, TXNL4A, TYW3, UAP1, UBE2D2, UBE2D3, UBE2E1, UBE2K, UBE2O, UBE2Q1,
UBE2W, UBE2Z, UBE3C, UBN2, UBR3, UHMK1, ULBP3, UNKL, URM1, USP22, USP28, USP38, USP45, UTRN, VAMP2, VANGL1, VAT1, VCL, VDAC1, VEZF1, VGLL3, VHL, VIM, VPS13A, VPS13B,
VPS26A, VPS35L, VPS36, VSNL1, WAC, WARS2, WBP2, WDR26, WDR44, WDR48, WNT5A, WSB1, WWP1, WWTR1, XPO1, XPO4, XRRA1, XXYLT1, YAP1, YEATS4, YIPF5, YOD1, YTHDF3, YWHAZ, ZBED6,
ZBTB18, ZBTB34, ZBTB35, ZBTB38, ZBTB39, ZBTB47, ZC3H11A, ZCCHC10, ZCCHC3, ZDHHC13, ZEB1, ZFHX3, ZFHX4, ZFP36L1, ZFP36L2, ZFTA, ZFYVE16, ZFYVE9, ZHX1, ZIC5, ZKSCAN2, ZMIZ1, ZMPSTE24, ZMYND11, ZNF106,
ZNF148, ZNF207, ZNF211, ZNF217, ZNF236, ZNF28, ZNF280D, ZNF326, ZNF329, ZNF35, ZNF367, ZNF451, ZNF567, ZNF576, ZNF592, ZNF678, ZNF704, ZNF770, ZNF805, ZNF84, ZRANB2, ZSWIM6, ZYG11B

microRNA: hsa-miR-21-5p
